neuromuscular junction disease
Homo sapiens, Harmonizome dataset GWASdb SNP-Disease Associations

A neuromuscular disease that is characterized by the disfunction of conduction through the neuromuscular junction. (Human Disease Ontology, DOID_439)

Link: http://jjwanglab.org/gwasdb/gwasdb2/gwasdb2/go_trait/DOID:439
Set type: disease
Association: gene-disease associations by manual GWAS curation
Measurement: genetic association by data aggregation from genome-wide association and other genetic association studies

Genes (91):
- TCF19 (transcription factor 19)
- MSH5 (mutS homolog 5)
- C2 (complement C2)
- CFB (complement factor B)
- WHR1 (winged helix repair factor 1)
- TSBP1 (testis expressed basic protein 1)
- MUCL3 (mucin like 3)
- BTNL2 (butyrophilin like 2)
- VARS2 (valyl-tRNA synthetase 2, mitochondrial)
- C6orf15 (chromosome 6 open reading frame 15)
- HLA-DQA1 (major histocompatibility complex, class II, DQ alpha 1)
- GPANK1 (G-patch domain and ankyrin repeats 1)
- PRRC2A (proline rich coiled-coil 2A)
- ABCF1 (ATP binding cassette subfamily F member 1)
- HCG18 (HLA complex group 18)
- NOTCH4 (notch receptor 4)
- MUC22 (mucin 22)
- TRIM31 (tripartite motif containing 31)
- MUC21 (mucin 21, cell surface associated)
- RNF39 (ring finger protein 39)
- POU5F1 (POU class 5 homeobox 1)
- POLR1H (RNA polymerase I subunit H)
- PSORS1C1 (psoriasis susceptibility 1 candidate 1)
- HCG9 (HLA complex group 9)
- PSORS1C3 (psoriasis susceptibility 1 candidate 3)
- MICB (MHC class I polypeptide-related sequence B)
- GPSM3 (G protein signaling modulator 3)
- TNIP1 (TNFAIP3 interacting protein 1)
- LOC100506023
- IKZF3 (IKAROS family zinc finger 3)
- TRAF3 (TNF receptor associated factor 3)
- DTNBP1 (dystrobrevin binding protein 1)
- SGCZ (sarcoglycan zeta)
- GSDMB (gasdermin B)
- TNPO3 (transportin 3)
- RORA (RAR related orphan receptor A)
- SHISAL2A (shisa like 2A)
- ZPBP2 (zona pellucida binding protein 2)
- SEC22A (SEC22 homolog A, vesicle trafficking protein)
- NTF3 (neurotrophin 3)
- KALRN (kalirin RhoGEF kinase)
- LRRK2 (leucine rich repeat kinase 2)
- PLEKHG5 (pleckstrin homology and RhoGEF domain containing G5)
- MEGF11 (multiple EGF like domains 11)
- ZNF667 (zinc finger protein 667)
- RASSF2 (Ras association domain family member 2)
- PLCL1 (phospholipase C like 1 (inactive))
- CORO1C (coronin 1C)
- NUF2 (NUF2 component of NDC80 kinetochore complex)
- MTSS1 (MTSS I-BAR domain containing 1)
- NKAIN3 (sodium/potassium transporting ATPase interacting 3)
- MAMLD1 (mastermind like domain containing 1)
- IVD (isovaleryl-CoA dehydrogenase)
- ROR1 (ROR family WNT receptor 1)
- ANK1 (ankyrin 1)
- PTPN22 (protein tyrosine phosphatase non-receptor type 22)
- RRN3 (RNA polymerase I transcription factor RRN3)
- RSBN1 (round spermatid basic protein 1)
- BARX2 (BARX homeobox 2)
- ADCY5 (adenylate cyclase 5)
- STARD3 (StAR related lipid transfer domain containing 3)
- CSN1S2BP (casein alpha s2 like B, pseudogene)
- SLIT3 (slit guidance ligand 3)
- EDA (ectodysplasin A)
- SLC39A11 (solute carrier family 39 member 11)
- SH3GLB2 (SH3 domain containing GRB2 like, endophilin B2)
- CNTN5 (contactin 5)
- CAMKMT (calmodulin-lysine N-methyltransferase)
- IDO2 (indoleamine 2,3-dioxygenase 2)
- PSTPIP1 (proline-serine-threonine phosphatase interacting protein 1)
- NPAS3 (neuronal PAS domain protein 3)
- GNA14 (G protein subunit alpha 14)
- PHTF1 (putative homeodomain transcription factor 1)
- TOX (thymocyte selection associated high mobility group box)
- KIAA1549 (KIAA1549)
- STAT4 (signal transducer and activator of transcription 4)
- NFATC1 (nuclear factor of activated T cells 1)
- KCNAB1 (potassium voltage-gated channel subfamily A regulatory beta subunit 1)
- TBX5 (T-box transcription factor 5)
- NKX2-3 (NK2 homeobox 3)
- PDE4D (phosphodiesterase 4D)
- ANKRD55 (ankyrin repeat domain 55)
- RAPGEF4 (Rap guanine nucleotide exchange factor 4)
- SCAMP5 (secretory carrier membrane protein 5)
- CTNNA3 (catenin alpha 3)
- PATJ (PATJ crumbs cell polarity complex component)
- BCL2L15 (BCL2 like 15)
- VAC14 (VAC14 component of PIKFYVE complex)
- FGD5 (FYVE, RhoGEF and PH domain containing 5)
- CD226 (CD226 molecule)
- TCAP (titin-cap)
